positive regulation of skeletal muscle cell differentiation (GO:2001016)
Homo sapiens, miEAA, GO Annotations mature

microRNAs (1):
- hsa-miR-1-3p
